Organism: Homo sapiens
Source: LncTarD

Positively regulated targets (1):
- ZFAS1 (ZNFX1 antisense RNA 1): Thyroid cancer, interact with protein, cell metastasis(+); PMID 34249125

Regulator (lncRNA or gene): CREB3 (cAMP responsive element binding protein 3)
